Structure: ABplapppaap
Species: Caenorhabditis elegans
Database: Alliance of Genome Resources curated wild-type expression
Description: embryonic cell
Identifier: WBbt:0006671
Parent terms: is a apoptotic cell; is a embryonic cell

Genes expressed here (4):
- egl-18 (Putative transcription factor egl-18): (Nematoda Life Stage, in situ reporter) PMID:11532911
- elt-6 (Transcription factor elt-6): (Nematoda Life Stage, in situ reporter) PMID:11532911
- hlh-14 (Helix-loop-helix protein 14): (Nematoda Life Stage, in situ reporter) PMID:14627726
- ten-1 (EGF-like domain-containing protein;Teneurin-1;Tox-GHH domain-containing protein): (Nematoda Life Stage, in situ reporter) PMID:15936327
